# high-affinity zinc transmembrane transporter activity

Organism: Candida albicans SC5314
Source: Gene Ontology annotations
Aspect: molecular function
Evidence codes: IEA electronic annotation

Enables the transfer of zinc ions (Zn2+) from one side of a membrane to the other, probably powered by proton motive force. In high-affinity transport the transporter is able to bind the solute even if it is only present at very low concentrations.

Genes annotated directly (1):
- ZRT2 (low-affinity Zn(2+) transporter): enables, IEA

Identifier: GO:0000006
Synonyms: high affinity zinc uptake transmembrane transporter activity
Parent terms: is a zinc ion transmembrane transporter activity
